# H3K79me2_CH12.LX_mm9_1 (part 1 of 2)

Organism: Mus musculus (genes given as human orthologs)
Source: Harmonizome dataset ENCODE Histone Modification Site Profiles
Set type: histone modification site profile
Association: gene-histone modification site profile associations by modification of histone near gene in cell line
Measurement: histone DNA-binding by ChIP-seq

Genes (5416):
A4GALT, AAAS, AACS, AAGAB, AAK1, AAMDC, AAMP, AARSD1, AASDH, AASDHPPT, AATF, ABCB7, ABCC4, ABCD1, ABCD3, ABCE1, ABCF2, ABCF3, ABHD10, ABHD12, ABHD6, ABHD8, ABI2, ABI3, ABL1,
ABL2, ABRAXAS1, ABRAXAS2, ABT1, ABTB1, ABTB2, ACAA1, ACACA, ACAD10, ACAD11, ACAD8, ACAD9, ACADL, ACADM, ACADS, ACADSB, ACAT1, ACBD6, ACIN1, ACO1, ACO2, ACOT7, ACOT8, ACOT9, ACOX1,
ACP1, ACP2, ACSF2, ACSL3, ACSL4, ACTB, ACTG1, ACTL6A, ACTR10, ACTR1B, ACTR3, ACTR5, ACTR6, ACTR8, ACVR1B, ACY1, ADAM17, ADAM8, ADAM9, ADAMTS10, ADAMTS7, ADAR, ADAT1, ADAT2, ADD1,
ADGRE1, ADGRE5, ADHFE1, ADI1, ADK, ADM, ADNP, ADO, ADPGK, ADPRM, ADPRS, ADRM1, ADSL, ADSS2, ADTRP, AEN, AFF1, AFF4, AFG2A, AFG2B, AFG3L1P, AFG3L2, AFTPH, AGA, AGAP2,
AGFG2, AGGF1, AGK, AGO3, AGPAT1, AGPAT3, AGPAT4, AGPS, AHCTF1, AHCYL1, AHCYL2, AHDC1, AHNAK, AHSA1, AHSA2P, AIFM1, AIMP1, AIP, AIRIM, AK3, AKAP11, AKAP13, AKAP8, AKAP8L, AKAP9,
AKIRIN2, AKR1E2, AKT1, ALAD, ALAS1, ALDH3A2, ALDH9A1, ALG1, ALG10B, ALG11, ALG12, ALG13, ALG2, ALG3, ALG5, ALG8, ALG9, ALKBH2, ALKBH3, ALKBH4, ALKBH6, ALKBH8, ALMS1, ALPL, ALYREF,
AMBRA1, AMD1, AMD1P2, AMDHD2, AMMECR1, AMMECR1L, AMN1, ANAPC1, ANAPC10, ANAPC11, ANAPC13, ANAPC16, ANAPC2, ANAPC4, ANAPC5, ANAPC7, ANGPTL1, ANKFY1, ANKHD1, ANKIB1, ANKLE1, ANKLE2, ANKRA2, ANKRD11, ANKRD13C,
ANKRD13D, ANKRD16, ANKRD17, ANKRD26, ANKRD39, ANKRD42, ANKRD49, ANKRD50, ANKRD52, ANKRD54, ANKS1A, ANKS3, ANKZF1, ANLN, ANO10, ANP32A, ANTKMT, ANTXR2, ANXA6, ANXA7, AP1M1, AP1S1, AP2A1, AP2B1, AP2M1,
AP2S1, AP3B1, AP3D1, AP3M1, AP3S1, AP3S2, AP4B1, AP4E1, AP4S1, AP5B1, AP5M1, AP5S1, AP5Z1, APAF1, APBA3, APBB1IP, APBB3, APEH, APEX1, APEX2, APH1A, APIP, APMAP, APOBEC1, APP,
APPL1, APRT, APTX, AQR, ARAF, ARAP2, ARB2A, AREL1, ARF3, ARF6, ARFGAP1, ARFGAP2, ARFGAP3, ARFGEF1, ARFGEF2, ARFIP1, ARFIP2, ARFRP1, ARHGAP1, ARHGAP12, ARHGAP15, ARHGAP19, ARHGAP21, ARHGAP25, ARHGAP45,
ARHGAP5, ARHGDIA, ARHGEF11, ARHGEF12, ARHGEF6, ARID1A, ARID1B, ARID2, ARID4A, ARID4B, ARID5B, ARIH1, ARK2N, ARL1, ARL14EP, ARL15, ARL16, ARL2BP, ARL4A, ARL5B, ARL6IP1, ARL6IP4, ARL6IP6, ARL8A, ARMC1,
ARMC6, ARMC7, ARMC8, ARMCX2, ARMCX3, ARMCX5, ARNT, ARPC1A, ARPC3, ARPC5, ARPP19, ARRB2, ARRDC1, ARRDC3, ARSG, ARSK, ARV1, ASAH1, ASB1, ASB15, ASB3, ASB6, ASB7, ASCC1, ASCC2,
ASCC3, ASF1A, ASF1B, ASH1L, ASNSD1, ASPH, ASPM, ASPSCR1, ASRGL1, ASTL, ASXL2, ATAD2, ATF2, ATF4, ATF6, ATF6B, ATF7, ATG101, ATG12, ATG13, ATG14, ATG16L1, ATG2A, ATG2B, ATG3,
ATG4A, ATG4B, ATG4D, ATG5, ATG7, ATG9A, ATIC, ATL1, ATL3, ATM, ATN1, ATOSA, ATP10D, ATP11B, ATP13A1, ATP13A2, ATP13A3, ATP1B3, ATP23, ATP2A2, ATP2B1, ATP2B4, ATP5F1A, ATP5F1B, ATP5F1D,
ATP5F1E, ATP5IF1, ATP5MC1, ATP5MC3, ATP5ME, ATP5MG, ATP5MJ, ATP5MK, ATP5PB, ATP5PD, ATP5PF, ATP5PO, ATP6AP1, ATP6V0B, ATP6V0C, ATP6V0D1, ATP6V1A, ATP6V1B2, ATP6V1C1, ATP6V1D, ATP6V1F, ATP6V1H, ATP7A, ATP7B, ATP8A1,
ATP9B, ATPAF1, ATPAF2, ATPSCKMT, ATR, ATRAID, ATRIP, ATRX, ATXN1, ATXN1L, ATXN2, ATXN3, ATXN7L3B, AUP1, AURKA, AURKAIP1, AVL9, AZI2, AZIN1, B3GALNT2, B3GALT6, B3GAT3, B4GALT5, B4GALT6, BABAM1,
BACC1, BACH1, BAG1, BAG4, BAG5, BAHD1, BAK1, BANF1, BAP1, BARD1, BATF3, BAX, BAZ2A, BAZ2B, BBIP1, BBS10, BBX, BCAP29, BCAP31, BCAS2, BCAT1, BCAT2, BCCIP, BCKDK, BCL2,
BCL2L12, BCL2L13, BCLAF1, BCLAF3, BCS1L, BDP1, BET1, BET1L, BEX3, BHLHE40, BICD2, BICRA, BIRC2, BIRC3, BIRC6, BKGD, BLCAP, BLMH, BLOC1S2, BLOC1S3, BLOC1S4, BLOC1S6, BLTP1, BLTP2, BLTP3B,
BLVRA, BLZF1, BMI1, BMPR2, BMS1, BNIP1, BNIP2, BNIP3L, BOD1, BOD1L1, BOLA3, BORA, BORCS6, BORCS7, BORCS8, BPNT1, BPNT2, BRAF, BRAP, BRCC3, BRD10, BRD2, BRD3, BRD7, BRD8,
BRD9, BRF2, BRIP1, BRIX1, BRME1, BRMS1, BRMS1L, BRWD3, BSCL2, BSDC1, BST2, BTBD1, BTBD7, BTBD8, BTBD9, BTF3, BTF3L4, BTG1, BTG2, BTK, BUB1, BUB3, BUD13, BUD23, BUD31,
BYSL, BZW1, C10orf88, C11orf24, C11orf58, C11orf68, C11orf71, C12orf43, C14orf119, C15orf61, C16orf54, C16orf86, C16orf90, C17orf100, C18ORF21, C18orf32, C18orf54, C19orf25, C19orf47, C19orf53, C1D, C1GALT1C1, C1orf159, C1orf174, C1orf198,
C1orf35, C1orf52, C1orf54, C1orf74, C20orf173, C22orf23, C2CD3, C2orf42, C2orf68, C2orf76, C3orf38, C4orf46, C5orf15, C5orf22, C5orf34, C6orf120, C6orf136, C6orf47, C6orf62, C6orf89, C7orf25, C8G, C8orf76, C9orf40, C9orf43,
C9orf72, C9orf78, CAAP1, CAB39, CAB39L, CABIN1, CABLES2, CACFD1, CACNA1F, CACTIN, CACUL1, CACYBP, CAD, CAGE1, CALHM2, CALM3, CALU, CAMK2G, CAMLG, CAMSAP2, CAMTA1, CAND1, CAND2, CANX, CAP1,
CAPN10, CAPN2, CAPN7, CAPNS1, CAPRIN1, CAPZA2, CAPZB, CARF, CARM1, CARS2, CASC3, CASD1, CASP1, CASP2, CASP3, CASP4, CASP8, CATSPERD, CBLL1, CBX3, CBX6, CBX7, CBX8, CC2D1A, CC2D1B,
CCAR1, CCAR2, CCDC122, CCDC127, CCDC137, CCDC14, CCDC146, CCDC15, CCDC167, CCDC17, CCDC174, CCDC18, CCDC181, CCDC191, CCDC22, CCDC25, CCDC32, CCDC34, CCDC43, CCDC50, CCDC51, CCDC59, CCDC71, CCDC71L, CCDC77,
CCDC85B, CCDC88A, CCDC88B, CCDC9, CCDC92, CCDC93, CCDC97, CCL22, CCNA2, CCNB1, CCNB2, CCNC, CCNE1, CCNE2, CCNF, CCNG1, CCNI, CCNJ, CCNK, CCNL1, CCNL2, CCNT1, CCNT2, CCNY, CCP110,
CCSAP, CCSER2, CCT2, CCT4, CCT5, CCT6A, CCT6B, CCT8, CCZ1, CD151, CD19, CD200, CD24, CD274, CD2AP, CD2BP2, CD300LF, CD44, CD48, CD52, CD53, CD68, CD69, CD79A, CD84,
CD86, CDADC1, CDAN1, CDC123, CDC14A, CDC16, CDC20, CDC23, CDC25C, CDC26, CDC27, CDC37L1, CDC42BPA, CDC42BPB, CDC42SE1, CDC50A, CDC5L, CDC7, CDC73, CDCA2, CDCA3, CDCA4, CDCA5, CDCA7L, CDCA8,
CDIPT, CDK10, CDK11B, CDK12, CDK13, CDK16, CDK17, CDK19, CDK2, CDK2AP1, CDK2AP2, CDK4, CDK5RAP3, CDK6, CDK7, CDK8, CDKAL1, CDKL3, CDKL4, CDKN2AIP, CDKN2C, CDNF, CDS2, CDT1, CDYL2,
CENATAC, CENPB, CENPC, CENPF, CENPH, CENPI, CENPK, CENPL, CENPM, CENPN, CENPP, CENPQ, CENPS, CENPT, CENPU, CENPV, CENPW, CEP104, CEP120, CEP135, CEP152, CEP162, CEP170, CEP192, CEP20,
CEP250, CEP295, CEP350, CEP44, CEP55, CEP57, CEP57L1, CEP63, CEP76, CEP83, CEP85, CEP85L, CEP89, CEP95, CEPT1, CERK, CERT1, CFAP119, CFAP20, CFAP36, CFAP52, CFAP57, CFAP68, CFAP74, CFAP96,
CFDP1, CFL1, CFL2, CFLAR, CGGBP1, CGRRF1, CHAC1, CHAC2, CHCHD2, CHCHD3, CHCHD5, CHCHD7, CHD1, CHD1L, CHD2, CHD8, CHD9, CHEK1, CHEK2, CHERP, CHFR, CHIC2, CHID1, CHKB, CHLSN,
CHM, CHMP1A, CHMP1B, CHMP2A, CHMP2B, CHMP4B, CHMP5, CHMP6, CHMP7, CHORDC1, CHPF, CHPF2, CHRAC1, CHST12, CHST3, CHTF18, CHTF8, CHTOP, CHUK, CHURC1, CIAO1, CIAO2B, CIAO3, CIAPIN1, CIB1,
CIBAR1, CIC, CINP, CIP2A, CIPC, CIRBP, CIRSR, CISD1, CISD2, CISD3, CISH, CIT, CITED2, CKAP2, CKAP2L, CKAP5, CKS1B, CKS2, CLASP1, CLASP2, CLCC1, CLCN2, CLCN6, CLCN7, CLDN12,
CLDN25, CLEC16A, CLEC2D, CLHC1, CLIC1, CLIP1, CLK1, CLK2, CLN5, CLOCK, CLP1, CLPP, CLPTM1L, CLPX, CLSPN, CLSTN1, CLTA, CLTC, CMAS, CMC1, CMC2, CMPK1, CMSS1, CMTM6, CMTR1,
CMTR2, CNBD2, CNBP, CNEP1R1, CNIH1, CNIH4, CNOT11, CNOT2, CNOT4, CNOT6L, CNOT7, CNOT8, CNOT9, CNPPD1, CNPY2, CNPY4, CNR2, CNST, CNTD1, CNTF, CNTNAP1, COA3, COA4, COA5, COA6,
COA7, COA8, COASY, COG1, COG3, COG4, COG5, COG6, COG7, COG8, COMMD2, COMMD3, COMMD5, COMMD6, COMMD7, COMMD8, COMT, COMTD1, COP1, COPA, COPB1, COPB2, COPE, COPG1, COPG2,
COPS2, COPS3, COPS4, COPS5, COPS6, COPS7A, COPS7B, COPS8, COPS9, COPZ1, COQ10B, COQ5, COQ9, CORO1B, CORO7, COX10, COX11, COX14, COX15, COX16, COX18, COX19, COX20, COX5A, COX5B,
COX6A1, COX6C, COX7A2, COX7B, COX7C, COX8A, COXFA4, COXFA4L3, CP, CPEB3, CPEB4, CPNE3, CPOX, CPPED1, CPSF2, CPSF3, CPSF4, CPSF6, CPSF7, CPTP, CR1L, CRADD, CRAMP1, CRBN, CRCP,
CREB1, CREB3, CREB3L2, CREB5, CREBBP, CREBZF, CRELD2, CRIPT, CRLS1, CRNKL1, CROT, CRTAP, CRYZL1, CSDE1, CSE1L, CSF2RB, CSF2RBP1, CSN3, CSNK1G1, CSNK1G3, CSNK2A2, CSNK2B, CSPP1, CSRP1, CST3,
CSTF1, CSTF2, CSTF2T, CSTF3, CSTPP1, CTC1, CTCF, CTDNEP1, CTLA4, CTNNBL1, CTR9, CTSC, CTSD, CTSE, CTSH, CTSO, CTSS, CTSZ, CTU1, CTU2, CUEDC2, CUL1, CUL3, CUL4A, CUL5,
CUTA, CUTC, CUX1, CWC15, CWC22, CWC25, CWC27, CWF19L1, CWF19L2, CXorf38, CXorf65, CXXC1, CYB561A3, CYB561D2, CYB5B, CYB5D1, CYB5D2, CYB5R1, CYB5R4, CYBB, CYBC1, CYC1, CYCS, CYFIP1, CYLD,
CYP20A1, CYP51A1, CYTH2, CYTIP, CZIB, DAAM1, DAGLB, DALRD3, DANCR, DAND5, DAP3, DAPK3, DARS1, DAXX, DAZAP2, DBF4, DBI, DBNL, DBR1, DBT, DCAF1, DCAF10, DCAF12, DCAF13, DCAF15,
DCAF8, DCAKD, DCK, DCLRE1A, DCLRE1B, DCP1A, DCPH1, DCPS, DCTN1, DCTN2, DCTN3, DCTN4, DCTN5, DCTN6, DCTPP1, DCUN1D1, DCUN1D2, DCUN1D3, DCUN1D5, DDB1, DDHD1, DDHD2, DDIAS, DDIT4, DDOST,
DDRGK1, DDT, DDX1, DDX10, DDX11, DDX18, DDX19A, DDX19B, DDX20, DDX24, DDX27, DDX28, DDX31, DDX3X, DDX3Y, DDX41, DDX42, DDX47, DDX49, DDX5, DDX50, DDX51, DDX52, DDX54, DDX55,
DDX56, DEDD, DEF6, DEGS1, DEK, DELE1, DENND10, DENND1B, DENND1C, DENND3, DENND5A, DENND6A, DEPDC1, DEPDC1B, DEPDC5, DERL1, DESI1, DESI2, DET1, DEXI, DFFB, DGCR2, DGKD, DGKG, DGKZ,
DGUOK, DHCR24, DHDDS, DHFR, DHODH, DHPS, DHRS1, DHRS3, DHRS7B, DHX15, DHX16, DHX29, DHX30, DHX33, DHX34, DHX35, DHX36, DHX37, DHX38, DHX57, DHX8, DHX9, DIABLO, DIAPH1, DIAPH3,
DIDO1, DIMT1, DIP2B, DIPK1A, DIRAS2, DIS3, DKC1, DLAT, DLD, DLG1, DLGAP5, DLST, DMAC1, DMAC2L, DMTF1, DMXL1, DNA2, DNAAF10, DNAAF2, DNAAF5, DNAI4, DNAI7, DNAJA2, DNAJA3, DNAJB11,
DNAJB14, DNAJB2, DNAJB4, DNAJB7, DNAJB9, DNAJC1, DNAJC10, DNAJC13, DNAJC17, DNAJC19, DNAJC2, DNAJC21, DNAJC27, DNAJC3, DNAJC30, DNAJC5, DNAJC9, DNASE1L1, DNLZ, DNM1L, DNMT3A, DNTTIP1, DOCK10, DOCK11, DOHH,
DOK1, DOK3, DOLK, DONSON, DOP1A, DPAGT1, DPCD, DPF2, DPH1, DPH2, DPH3, DPH5, DPH7, DPM1, DPM2, DPM3, DPP3, DPP7, DPP8, DPY19L1, DPY19L4, DPYSL2, DR1, DRAM2, DRAP1,
DRC4, DRG2, DROSHA, DSN1, DTD2, DTL, DTNBP1, DTX2, DTX3L, DTYMK, DUS1L, DUS2, DUS3L, DUS4L, DUSP1, DUSP11, DUSP12, DUSP16, DUSP2, DUSP4, DUSP6, DVL3, DXO, DYM, DYNC1I2,
DYNC1LI1, DYNC1LI2, DYNLL1, DYNLRB1, DYNLT3, DYRK1B, DYRK3, DZANK1, DZIP3, E2F3, E2F4, E2F5, E2F6, E4F1, EAF1, EAF2, EARS2, EBAG9, EBF1, EBNA1BP2, EBP, ECD, ECE2, ECH1, ECHDC1,
ECHDC3, ECHS1, ECI1, ECI2, ECSIT, EDC3, EDEM1, EDEM2, EDEM3, EDF1, EDRF1, EEA1, EEF1A1, EEF1AKMT2, EEF1AKMT3, EEF1B2, EEF1G, EEF2KMT, EEFSEC, EFCAB14, EFCAB7, EFL1, EFR3A, EFTUD2, EGLN1,
EHBP1L1, EHD1, EHMT1, EHMT2, EI24, EID3, EIF1, EIF1AD, EIF1AX, EIF1B, EIF2A, EIF2AK1, EIF2AK2, EIF2AK3, EIF2AK4, EIF2B1, EIF2B2, EIF2B3, EIF2B4, EIF2B5, EIF2D, EIF2S2, EIF2S3, EIF3A, EIF3C,
EIF3E, EIF3G, EIF3I, EIF3J, EIF3K, EIF3M, EIF4A1, EIF4A2, EIF4E2, EIF4E3, EIF5, EIPR1, ELAC2, ELAVL1, ELF1, ELF3, ELL, ELMO1, ELMO2, ELOB, ELOF1, ELOVL1, ELOVL7, ELP1, ELP2,
ELP3, ELP5, ELP6, EMC1, EMC10, EMC2, EMC3, EMC4, EMC7, EMD, EME1, EME2, EML2, EML3, EML4, EMSY, ENAH, ENDOU, ENDOV, ENKD1, ENTPD1, ENTPD4, ENTPD6, ENTR1, ENY2,
EP300, EP400, EPB41L2, EPC2, EPG5, EPHA4, EPM2AIP1, EPN1, EPS15, ERAL1, ERBIN, ERCC2, ERCC3, ERCC4, ERCC5, ERCC6, ERCC6L, ERCC6L2, ERCC8, ERF, ERG28, ERGIC2, ERGIC3, ERLEC1, ERLIN1,
ERMP1, ERO1B, ERP29, ERP44, ESCO1, ESCO2, ESD, ESF1, ESPL1, ESRRA, ESS2, ETAA1, ETFA, ETFDH, ETFRF1, ETS2, ETV3, EVI2A, EVI2B, EXO1, EXO5, EXOC1, EXOC2, EXOC3, EXOC4,
EXOC5, EXOC7, EXOC8, EXOG, EXOSC1, EXOSC10, EXOSC3, EXOSC5, EXOSC6, EXOSC7, EXOSC8, EXOSC9, EXTL2, EXTL3, EYA3, EZH2, EZR, FAABTP, FAAH, FAAP24, FABP5, FADS1, FAF1, FAIM, FAM107B,
FAM110A, FAM117B, FAM120A, FAM120AOS, FAM120B, FAM120C, FAM124B, FAM149B1, FAM162A, FAM168A, FAM168B, FAM174A, FAM185A, FAM193A, FAM193B, FAM204A, FAM20B, FAM216A, FAM219B, FAM229B, FAM32A, FAM43A, FAM50A, FAM53A, FAM76B,
FAM89B, FAM8A1, FAM91A1, FANCB, FANCC, FANCD2, FANCE, FANCL, FANCM, FARS2, FARSA, FASTK, FASTKD1, FASTKD2, FASTKD3, FASTKD5, FBF1, FBH1, FBRS, FBRSL1, FBXL12, FBXL14, FBXL20, FBXL3, FBXL4,
FBXL5, FBXL6, FBXL9P, FBXO11, FBXO21, FBXO22, FBXO25, FBXO3, FBXO30, FBXO33, FBXO34, FBXO36, FBXO38, FBXO42, FBXO45, FBXO46, FBXO48, FBXO8, FBXW11, FBXW2, FBXW4, FBXW5, FBXW7, FBXW8, FBXW9,
FCF1, FCGR2B, FCHO2, FCHSD2, FCSK, FDPS, FDX2, FDXACB1, FDXR, FECH, FEN1, FERMT3, FERRY3, FEZ2, FGD6, FGFR1OP2, FGL2, FHL3, FIBP, FIG4, FIP1L1, FIZ1, FKBP15, FKBP1A, FKBP2,
FKBP3, FKBP4, FKBP5, FKBP8, FLAD1, FLCN, FLII, FLNA, FLNB, FLOT1, FLVCR1, FLYWCH1, FMNL3, FMR1, FNBP4, FNDC3A, FNTA, FNTB, FOXJ2, FOXJ3, FOXM1, FOXO3, FOXRED1, FPGS, FPGT,
FRA10AC1, FRG1, FRMD8, FTL, FTSJ1, FUBP1, FUCA1, FUNDC2, FUS, FUT8, FYRD1, FZR1, G2E3, G3BP2, G6PC3, G6PD, GAA, GABARAP, GABARAPL1, GABARAPL2, GABPB1, GABPB2, GADD45A, GADD45B, GADD45GIP1,
GALK1, GALK2, GALNT11, GALNT7, GANC, GAPDH, GAPT, GAPVD1, GARIN5A, GARS1, GART, GAS5, GATAD1, GATAD2B, GATC, GBA1, GBA2, GBF1, GBP4, GBP5, GCC1, GCC2, GCFC2, GCLC, GCLM,
GCSH, GDAP2, GDE1, GDF11, GDI1, GDPGP1, GEM, GEMIN2, GEMIN4, GEMIN5, GEMIN6, GEMIN7, GEMIN8, GEN1, GET3, GFM1, GFM2, GFPT1, GFUS, GGA1, GGA3, GGACT, GGCX, GGNBP2, GGPS1,
GGTA1P, GID4, GIGYF2, GIMAP1, GIMAP3P, GIMAP4, GIMAP5, GIMAP6, GIMAP7, GIMAP8, GIN1, GINS1, GINS2, GINS3, GINS4, GIT2, GJA1, GLA, GLB1L, GLCCI1, GLE1, GLG1, GLIPR1, GLIPR2, GLMN,
GLMP, GLOD4, GLS, GLT8D1, GLTP, GLUD1, GLYR1, GMEB1, GMEB2, GMIP, GMNN, GMPPA, GMPPB, GMPR2, GNA11, GNA13, GNAI3, GNAQ, GNAS, GNAS-AS1, GNB1L, GNG10, GNG2, GNG3, GNGT2,
GNL1, GNL2, GNL3, GNL3L, GNPDA2, GNPNAT1, GNPTG, GOLGA1, GOLGA2, GOLGA3, GOLGA4, GOLGA5, GOLPH3, GOLPH3L, GOLT1B, GON7, GOPC, GORAB, GORASP1, GOSR1, GOSR2, GOT1, GPAA1, GPALPP1, GPANK1,
GPAT4, GPATCH1, GPATCH11, GPATCH2, GPATCH2L, GPATCH3, GPATCH4, GPATCH8, GPBP1, GPBP1L1, GPCPD1, GPHN, GPKOW, GPN1, GPN2, GPN3, GPR107, GPR137C, GPR15, GPR174, GPR65, GPRASP1, GPRASP3, GPS1, GPS2,
GPSM3, GPX1, GPX4, GRAMD2B, GRB2, GRHL1, GRIPAP1, GRK4, GRSF1, GRWD1, GSK3B, GSKIP, GSR, GSTCD, GSTP1, GSTT2, GSTZ1, GTF2A2, GTF2E1, GTF2E2, GTF2F1, GTF2F2, GTF2H1, GTF2H2, GTF2H3,
GTF2H5, GTF2IRD2, GTF3A, GTF3C1, GTF3C2, GTF3C3, GTF3C4, GTPBP2, GTPBP3, GTPBP4, GTPBP6, GTPBP8, GUCD1, GUF1, GUSB, GXYLT1, H2AC25, H2AX, H2AZ1, H2BC26, H2BC6, H3-3A, H3-3B, H3-5, H6PD,
HACD2, HACD3, HADHA, HADHB, HARBI1, HARS1, HARS2, HAT1, HAUS1, HAUS2, HAUS3, HAUS4, HAUS5, HAUS6, HAX1, HCCS, HCFC1R1, HDAC2, HDAC3, HDAC8, HDDC2, HDGFL2, HDHD2, HDHD5, HDIP1,
HDLBP, HEATR1, HEATR3, HEATR5B, HEATR6, HECA, HECTD1, HECTD4, HELB, HELQ, HELZ, HERC1, HERC2, HERC3, HERC4, HEXA, HEXIM1, HEXIM2, HGH1, HGS, HHEX, HIBADH, HIC2, HIF1A, HIF1AN,
HIGD1A, HIGD2A, HIKESHI, HILPDA, HINFP, HINT1, HINT3, HIPK3, HIRIP3, HIVEP3, HLA-A, HLA-DMA, HLA-DMB, HLA-DQA1, HLA-DQB1, HLA-DRA, HLA-DRB5, HLA-E, HLA-G, HLTF, HMBOX1, HMBS, HMG20A, HMGB1, HMGB2,
HMGB3, HMGN1, HMGN2, HMGN3, HMGN5, HMGXB3, HMGXB4, HMMR, HMOX1, HNRNPA0, HNRNPA1, HNRNPA2B1, HNRNPA3, HNRNPD, HNRNPH1, HNRNPH2, HNRNPK, HNRNPLL, HNRNPU, HNRNPUL2, HOMER1, HOMER3, HOOK3, HOXA1, HOXB4,
HOXC4, HPRT1, HPS3, HPS4, HPS5, HPS6, HRAS, HROB, HS2ST1, HSBP1, HSCB, HSD17B12, HSD17B8, HSF1, HSF2, HSH2D, HSP90AA1, HSP90B1, HSPA13, HSPA14, HSPA8, HSPBAP1, HSPBP1, HSPD1, HSPE1,
HSPH1, HTATSF1, HTRA2, HTT, HUS1, HUS1B, HUWE1, HVCN1, HYAL2, HYCC1, HYCC2, HYLS1, HYOU1, HYPK, IAH1, ICAM1, ICE2, ICMT, ID2, ID3, IDH1, IDH3A, IDH3B, IDH3G, IDI1,
IER2, IER3, IER3IP1, IER5, IFFO1, IFI16, IFI27L1, IFI30, IFITM2, IFNAR1, IFNGR1, IFNGR2, IFNK, IFRD1, IFRD2, IFT122, IFT20, IFT25, IFT27, IFT38, IFT46, IFT52, IFT80, IGBP1, IGF2R,
IGHMBP2, IGIP, IK, IKBIP, IKBKB, IKBKE, IKZF3, IKZF5, IL10, IL10RB, IL12A, IL12RB1, IL15RA, IL21R, IL2RA, IL2RG, IL4I1, IL5RA, IL6, IL6ST, ILF2, ILK, ILRUN, IMMT, IMP3,
IMP4, IMPA1, IMPA2, IMPDH2, INCA1, ING1, ING3, ING4, ING5, INHBE, INIP, INKA1, INKA2, INO80, INO80B, INO80E, INPP4A, INPP5B, INPP5E, INPP5K, INSIG1, INTS1, INTS10, INTS11, INTS12,
INTS13, INTS14, INTS2, INTS3, INTS4, INTS5, INTS6, INTS7, INTS8, INTS9, INVS, IP6K1, IP6K3, IPO11, IPO13, IPO4, IPO7, IPO8, IPPK, IQCB1, IQCH, IQGAP1, IRAK1, IRAK2, IREB2,
IRF2, IRF2BP1, IRF2BPL, IRF3, IRF8, IRGM, IRGQ, ISCA2, ISCU, ISG20L2, IST1, ISY1, ITCH, ITFG1, ITFG2, ITGAL, ITGB1, ITGB1BP1, ITGB3BP, ITM2B, ITPA, ITPKC, ITPR1, ITPRIP, ITPRIPL1,
ITSN1, ITSN2, IVNS1ABP, IWS1, JAGN1, JAK1, JAK3, JARID2, JCHAIN, JMJD1C, JMY, JPT2, JPX, JRK, JTB, JUN, JUNB, KANSL1, KANSL1L, KAT14, KAT2A, KAT5, KAT7, KAT8, KATNA1,
KATNIP, KBTBD3, KBTBD4, KBTBD8, KCNJ13, KCNJ14, KCNQ5, KCTD13, KCTD15, KCTD18, KCTD3, KCTD9, KDELR1, KDELR2, KDM2A, KDM3A, KDM4B, KDM4D, KDM5A, KDM5B, KDM5D, KDM6A, KEAP1, KGD4, KIAA0040,
KIAA0232, KIAA0586, KIAA0825, KIAA1143, KIAA1191, KIAA2013, KICS2, KIDINS220, KIF14, KIF15, KIF18A, KIF1C, KIF20A, KIF20B, KIF21B, KIF22, KIF23, KIF24, KIF2A, KIF2C, KIF4A, KIF5B, KIFBP, KIFC1, KISS1R,
KLF11, KLF6, KLF7, KLHDC2, KLHDC3, KLHDC4, KLHDC8B, KLHL12, KLHL14, KLHL15, KLHL17, KLHL2, KLHL20, KLHL21, KLHL25, KLHL26, KLHL27, KLHL28, KLHL6, KLHL7, KLHL8, KLHL9, KMT2B, KMT2C, KMT2E,
KMT5A, KNL1, KNTC1, KPNA4, KPNA6, KPNB1, KRABD3, KRAS, KRCC1, KRIT1, KRR1, KRTCAP2, KTI12, KTN1, KXD1, KYNU, L2HGDH, L3MBTL2, L3MBTL3, LACC1, LAGE3, LAMC1, LAMP1, LAMP2, LAMTOR2,
LAMTOR3, LAMTOR5, LAP3, LARP1, LARP4B, LARP7, LARS1, LARS2, LAS1L, LASP1, LAT2, LATS1, LAX1, LBR, LCA5, LCMT2, LDAH, LDHA, LEMD2, LEMD3, LENG1, LENG8, LENG9, LETMD1, LGALS1,
LGALS8, LGMN, LIAS, LIG3, LIMS1, LIN28B, LIN37, LIN52, LIN7C, LIN9, LINS1, LLPH, LMAN1, LMBR1L, LMBRD2, LMTK2, LNPEP, LNPK, LNX2, LOC100505767, LOC102288414, LONP2, LOXL3, LPAR6, LPCAT1,
LPCAT3, LPCAT4, LPGAT1, LPIN2, LPXN, LRBA, LRCH3, LRIG2, LRP6, LRPAP1, LRR1, LRRC14, LRRC40, LRRC41, LRRC42, LRRC56, LRRC57, LRRC75A, LRRC8D, LRRIQ3, LRRK1, LRTOMT, LRWD1, LSM1, LSM10,
LSM14A, LSM14B, LSM2, LSM3, LSM4, LSM5, LSM7, LSS, LTAP1, LTB, LTV1, LUZP1, LXN, LY6K, LY75, LY9, LY96, LYAR, LYN, LYPLA1, LYPLA2, LYRM1, LYRM4, LYSET, LYSMD1,
LYSMD3, LYSMD4, LYST, LZIC, LZTFL1, M6PR, MACO1, MAD1L1, MAD2L1, MAD2L1BP, MADCAM1, MADD, MAF1, MAFF, MAFG, MAGED1, MAGEH1, MAGOH, MAGOHB, MAGT1, MAIP1, MAK16, MALSU1, MAN1A1, MAN1A2,
MAN1B1, MAN2A1, MAN2A2, MAN2B1, MAN2C1, MANBA, MANBAL, MANEA, MANF, MAP1LC3B, MAP1S, MAP2K1, MAP2K2, MAP2K3, MAP2K4, MAP2K5, MAP3K1, MAP3K10, MAP3K11, MAP3K2, MAP3K3, MAP3K5, MAP3K7, MAP4, MAP4K1,
MAP4K3, MAP4K4, MAP4K5, MAP7D1, MAPDA, MAPK14, MAPK1IP1L, MAPK6, MAPK9, MAPKAPK5, MARCHF5, MARCHF6, MARCHF7, MARCKS, MARCKSL1, MARF1, MARK3, MARK4, MARS1, MARS2, MAST2, MAST3, MASTL, MAT2A, MATR3,
MAU2, MAVS, MAZ, MBD4, MBD5, MBD6, MBIP, MBLAC2, MBNL1, MBOAT7, MBTD1, MBTPS2, MCCC1, MCFD2, MCL1, MCM10, MCM2, MCM3AP, MCM4, MCM5, MCM8, MCOLN3, MCPH1, MCRIP1, MCRS1,
MCTS1, MCUR1, MDC1, MDFIC, MDH1, MDH1B, MDM2, MDM4, ME2, MEA1, MEAF6, MECP2, MED10, MED11, MED12, MED13L, MED17, MED19, MED20, MED23, MED24, MED25, MED26, MED27, MED28,
MED29, MED30, MED31, MED4, MED6, MED8, MED9, MEF2A, MEF2B, MELK, MEMO1, METTL1, METTL14, METTL15, METTL17, METTL25, METTL25B, METTL26, METTL3, METTL4, METTL5, METTL6, MEX3A, MEX3C, MFAP1,
MFF, MFN2, MFNG, MFSD11, MFSD2A, MGA, MGAT2, MGAT4A, MGST2, MIB1, MICAL1, MICALL1, MICOS13, MICU1, MICU2, MID1IP1, MIDEAS, MIEF1, MIEF2, MIER1, MIER2, MIF, MIIP, MIMS1, MINDY3,
MINK1, MINPP1, MIOS, MIPEP, MIPOL1, MIR103A1, MIR106B, MIR10B, MIR1306, MIR130B, MIR147A, MIR148A, MIR148B, MIR150, MIR155, MIR15A, MIR15B, MIR16-1, MIR16-2, MIR17, MIR17HG, MIR18A, MIR191, MIR19A, MIR20A,
MIR21, MIR22, MIR22HG, MIR25, MIR26B, MIR301A, MIR301B, MIR31, MIR330, MIR345, MIR423, MIR425, MIR484, MIR5100, MIR7-1, MIR718, MIR761, MIR9-2, MIR92A1, MIR93, MIRLET7D, MIRLET7G, MIRLET7I, MIS18A, MIS18BP1,
MITD1, MIX23, MKKS, MKLN1, MKNK1, MKNK2, MKRN1, MKRN2, MLF2, MLH1, MLLT11, MLLT6, MLX, MMACHC, MMADHC, MMD, MMGT1, MMS19, MMS22L, MMUT, MNAT1, MND1, MNS1, MOAP1, MOB1A,
MOB1B, MOB3C, MOB4, MOCS2, MOCS3, MOGS, MON1A, MON1B, MON2, MORC2, MORN2, MORN5, MOSMO, MOSPD2, MOSPD3, MPDU1, MPHOSPH8, MPHOSPH9, MPLKIP, MPND, MPP1, MPRIP, MPZ, MRE11, MRFAP1,
MRI1, MRM3, MRPL1, MRPL11, MRPL12, MRPL14, MRPL15, MRPL16, MRPL17, MRPL18, MRPL19, MRPL2, MRPL20, MRPL21, MRPL22, MRPL23, MRPL24, MRPL27, MRPL28, MRPL3, MRPL30, MRPL32, MRPL33, MRPL34, MRPL35,
MRPL37, MRPL38, MRPL39, MRPL4, MRPL41, MRPL42, MRPL43, MRPL44, MRPL45, MRPL46, MRPL47, MRPL48, MRPL50, MRPL51, MRPL52, MRPL53, MRPL54, MRPL55, MRPL57, MRPL58, MRPL9, MRPS10, MRPS11, MRPS12, MRPS14,
MRPS15, MRPS16, MRPS17, MRPS18B, MRPS18C, MRPS2, MRPS21, MRPS22, MRPS23, MRPS25, MRPS26, MRPS27, MRPS31, MRPS33, MRPS34, MRPS35, MRPS7, MRPS9, MRRF, MRS2, MRTFA, MRTO4, MS4A1, MSANTD2, MSANTD4,
MSH2, MSH3, MSL1, MSL2, MSL3, MSMO1, MSN, MSTO1, MTA2, MTA3, MTARC2, MTBP, MTCH1, MTCH2, MTCP1, MTDH, MTERF1, MTERF2, MTERF3, MTERF4, MTF1, MTFMT, MTFR1L, MTFR2, MTG2,
MTHFR, MTHFSD, MTIF2, MTIF3, MTMR1, MTMR2, MTMR6, MTMR9, MTO1, MTOR, MTPN, MTR, MTRES1, MTREX, MTRF1L, MTRFR, MTRR, MTTP, MTX1, MTX2, MUL1, MUM1, MUTYH, MVB12A, MVP,
MXD1, MXI1, MYB, MYBL2, MYC, MYCBP, MYCBP2, MYD88, MYDGF, MYG1, MYL12A, MYL12B, MYL4, MYL6, MYO19, MYO1C, MYO5A, MYO9A, MYSM1, MZB1, MZT1, N4BP2, N4BP2L1, N4BP2L2, NAA10
